Transcription factor: EHF (ETS homologous factor) (part 2 of 2)
Species: Homo sapiens
Database: TFLink, small- and large-scale evidence

Targets, continued:
NAV2, NAXD, NBAS, NBDY, NBPF1, NBPF11, NBPF12, NBR1, NCAPD2, NCAPG, NCBP1, NCBP2, NCBP2AS2, NCCRP1, NCDN, NCF2, NCK1, NCK2, NCLN, NCOA4, NCOA7, NCOR2, NCSTN, NDC1, NDC80,
NDOR1, NDRG1, NDRG2, NDUFA13, NDUFA2, NDUFA3, NDUFA5, NDUFAF1, NDUFAF3, NDUFAF4, NDUFAF6, NDUFAF7, NDUFAF8, NDUFB3, NDUFB5, NDUFB6, NDUFB7, NDUFB9, NDUFC1, NDUFS1, NDUFS2, NDUFS3, NDUFS4, NDUFV2, NEB,
NECAB3, NEDD1, NEDD4L, NEDD8, NEDD8-MDP1, NEK1, NEK11, NEK2, NEK6, NEK7, NEK9, NELFCD, NELFE, NEMF, NEMP1, NES, NET1, NFATC1, NFATC2, NFATC2IP, NFATC3, NFATC4, NFE2L2, NFIA, NFIB,
NFKB1, NFKB2, NFKBIA, NFKBIL1, NFKBIZ, NFS1, NFU1, NFX1, NFXL1, NFYA, NFYC, NGDN, NGEF, NGLY1, NGRN, NHLRC3, NHP2, NHSL1, NIBAN2, NICN1, NIF3L1, NIFK, NIP7, NIPA2, NIPSNAP3A,
NIT1, NKAIN4, NKAPD1, NKIRAS1, NKIRAS2, NKTR, NLK, NLRP1, NLRP14, NLRX1, NME1, NME2, NME7, NME9, NMI, NMNAT2, NMRAL1, NMRK1, NMT1, NNMT, NOA1, NOB1, NOC3L, NOC4L, NOD2,
NOL10, NOL11, NOL12, NOL3, NOL6, NOL7, NOL8, NOP10, NOP16, NOP2, NOP53, NOPCHAP1, NOSIP, NOSTRIN, NOX5, NOXO1, NPAT, NPC1, NPC2, NPDC1, NPLOC4, NPNT, NPRL2, NPTN, NPTX2,
NQO2, NR1H2, NR1H3, NR2C2, NR2C2AP, NR2F2, NR2F6, NR3C1, NR3C2, NR4A3, NR6A1, NRARP, NRBF2, NRDE2, NRM, NRP1, NSA2, NSD2, NSFL1C, NSL1, NSMAF, NSMCE1, NSMCE2, NSUN2, NSUN3,
NSUN4, NSUN5, NSUN6, NT5C2, NT5C3B, NT5DC2, NTAN1, NTAQ1, NTHL1, NTMT1, NTNG1, NTRK1, NUBP1, NUBPL, NUCB1, NUCLEOLIN, NUDCD3, NUDT1, NUDT13, NUDT17, NUDT18, NUDT2, NUDT21, NUDT22, NUDT3,
NUDT5, NUDT6, NUDT9, NUF2, NUFIP1, NUMA1, NUP107, NUP153, NUP155, NUP160, NUP214, NUP37, NUP42, NUP54, NUP88, NUP98, NUSAP1, NUTM1, NVL, NWD1, NXF1, NXN, NXPE2, NXT1, NXT2,
OARD1, OAS1, OAS3, OAT, OBI1, OCEL1, ODAD1, ODAD3, ODAD4, ODF2, ODF2L, ODR4, OFD1, OGFOD1, OGFOD2, OGFRL1, OGT, OLA1, OLR1, OMA1, OMG, OPA1, OPA3, OPRL1, OPTN,
OR10S1, OR5P3, ORC1, ORC2, ORC4, ORMDL1, ORMDL2, OS9, OSBP, OSBPL10, OSBPL11, OSBPL1A, OSBPL2, OSBPL7, OSBPL9, OSCAR, OSER1, OSGEPL1, OSGIN2, OSMR, OSTC, OTUB1, OTUD4, OTUD6B, OTUD7B,
OTULIN, OVOL2, OXLD1, OXR1, OXSM, P2RY1, P3H1, P4HB, P4HTM, PA2G4, PAAF1, PAAT, PABIR2, PABPC1, PACRG, PACRGL, PACSIN1, PACSIN2, PADI2, PAFAH1B2, PAFAH1B3, PAFAH2, PAGR1, PAK1IP1, PALB2,
PALLD, PALMD, PALS2, PAM, PAN2, PANK2, PANK3, PANX1, PAPOLA, PAQR4, PAQR7, PARD6A, PARG, PARK7, PARN, PARP10, PARP12, PARP14, PARP2, PARP3, PARP4, PARP6, PARP8, PARP9, PARPBP,
PASK, PATJ, PATL2, PATZ1, PAX6, PAX9, PAXBP1, PBRM1, PBX1, PBXIP1, PC, PCBP1, PCBP2, PCDH1, PCDHA13, PCDHA4, PCDHA8, PCED1A, PCED1B, PCF11, PCGF2, PCID2, PCLAF, PCLO, PCM1,
PCMTD1, PCNP, PCNX2, PCNX3, PCOLCE, PCOLCE2, PCSK5, PCSK9, PCYOX1L, PCYT1A, PDAP1, PDCD2, PDCD6, PDCD6IP, PDCL3, PDE11A, PDE12, PDE4D, PDE6D, PDE9A, PDGFB, PDGFD, PDHX, PDIA4, PDK1,
PDK3, PDLIM1, PDLIM2, PDLIM4, PDLIM5, PDLIM7, PDP1, PDPK1, PDSS1, PDXDC1, PDZK1IP1, PEAK1, PEDS1, PEDS1-UBE2V1, PEF1, PELO, PER2, PERP, PES1, PEX11A, PEX11G, PEX12, PEX13, PEX14, PEX16,
PEX2, PEX3, PEX39, PEX5, PEX6, PFDN2, PFDN5, PFDN6, PFKM, PFKP, PGAP1, PGAP2, PGAP3, PGAP4, PGBD4, PGD, PGK1, PGLS, PGM2, PGM2L1, PGM3, PGS1, PHACTR3, PHACTR4, PHAX,
PHB2, PHC2, PHC3, PHF1, PHF11, PHF12, PHF14, PHF2, PHF20, PHF20L1, PHF23, PHF5A, PHF7, PHF8, PHIP, PHKG2, PHLDA1, PHLDA3, PHLDB1, PHPT1, PHRF1, PHTF2, PHYHIP, PI3, PIBF1,
PICALM, PICK1, PIDD1, PIERCE1, PIERCE2, PIGA, PIGB, PIGBOS1, PIGC, PIGF, PIGG, PIGL, PIGM, PIGN, PIGO, PIGR, PIGS, PIGT, PIGU, PIGW, PIH1D1, PIH1D2, PIK3C2B, PIK3C3, PIK3CA,
PIK3R1, PIK3R2, PIKFYVE, PIM2, PIM3, PIMREG, PIP4K2C, PIP4P1, PIP4P2, PIP5K1B, PIPOX, PISD, PITPNC1, PITX3, PIWIL2, PKM, PKMYT1, PKN2, PKP2, PKP3, PLA2G12A, PLA2G15, PLA2G4B, PLA2G4D, PLA2G6,
PLA2R1, PLAC8, PLAG1, PLAT, PLAU, PLAUR, PLB1, PLBD1, PLBD2, PLCB1, PLCE1, PLCG2, PLCXD2, PLD1, PLEKHA7, PLEKHA8, PLEKHG2, PLEKHG3, PLEKHG5, PLEKHG7, PLEKHH3, PLEKHJ1, PLEKHM1, PLGRKT, PLIN2,
PLK2, PLOD2, PLOD3, PLPP5, PLPP6, PLS1, PLS3, PLSCR1, PLSCR2, PLSCR4, PLTP, PLXDC1, PLXNB2, PLXNC1, PMEL, PMEPA1, PML, PMM1, PMM2, PMPCA, PMPCB, PMS1, PMS2, PNISR, PNKD,
PNP, PNPLA2, PNPLA7, PNPLA8, PNPO, PNPT1, PNRC2, POC1A, POC1B, POC5, POFUT2, POGK, POGLUT1, POLA2, POLB, POLD4, POLDIP2, POLDIP3, POLE, POLE4, POLG, POLG2, POLI, POLK, POLM,
POLQ, POLR1A, POLR1C, POLR1D, POLR1E, POLR1G, POLR2A, POLR2B, POLR2C, POLR2F, POLR2H, POLR2I, POLR2K, POLR2M, POLR3A, POLR3B, POLR3D, POLR3E, POLR3F, POLR3GL, POLRMT, POM121C, POM121L2, POMP, POMT2,
POP4, POP5, POP7, POU2F3, PPAN, PPARG, PPCS, PPEF1, PPFIBP2, PPIB, PPIC, PPID, PPIH, PPIL2, PPIL3, PPIL4, PPIP5K2, PPM1B, PPM1G, PPM1L, PPME1, PPP1CC, PPP1R10, PPP1R11, PPP1R12A,
PPP1R12B, PPP1R12C, PPP1R13L, PPP1R14B, PPP1R14C, PPP1R15A, PPP1R15B, PPP1R16A, PPP1R18, PPP1R21, PPP1R35, PPP1R37, PPP1R3D, PPP1R7, PPP2R1A, PPP2R1B, PPP2R3C, PPP2R5B, PPP2R5C, PPP2R5E, PPP3R1, PPP4C, PPP4R1, PPP4R3B, PPP5D1P,
PPP6C, PPP6R1, PPP6R2, PPP6R3, PPRC1, PPT2, PRC1, PRCC, PRCD, PRCP, PRDM1, PRDM10, PRDM11, PRDM4, PRDM5, PRDM6, PRDX3, PRDX5, PRELID1, PREPL, PREX1, PRICKLE4, PRIM2, PRKAB1, PRKAB2,
PRKACA, PRKACB, PRKAG1, PRKAG2, PRKAR1A, PRKCD, PRKCE, PRKCH, PRKCSH, PRKD2, PRKDC, PRKG2, PRKN, PRKRIP1, PRMT1, PRMT2IP, PRMT5, PRMT6, PRMT7, PRMT9, PRNP, PROCR, PROKR1, PRORP, PROSER1,
PROX1, PRP4K, PRPF18, PRPF19, PRPF3, PRPF31, PRPF38A, PRPF38B, PRPF4, PRPF40B, PRPF6, PRPSAP1, PRR13, PRR14L, PRR15, PRR16, PRRG2, PRRT1, PRSS16, PRSS22, PRSS27, PRSS3, PSEN1, PSENEN, PSIP1,
PSMA2, PSMA4, PSMA5, PSMA6, PSMB1, PSMB10, PSMB3, PSMB4, PSMB6, PSMB7, PSMB9, PSMC1, PSMC2, PSMC3IP, PSMC4, PSMC5, PSMD10, PSMD11, PSMD14, PSMD3, PSMD4, PSMD5, PSMD6, PSMD7, PSMD8,
PSME2, PSME3, PSMF1, PSMG3, PSMG4, PSORS1C1, PSTK, PSTPIP1, PTAR1, PTBP1, PTBP3, PTCD3, PTCH1, PTEN, PTER, PTGER4, PTGES2, PTGES3L, PTGFR, PTGR1, PTGR2, PTGS2, PTK2B, PTK6, PTK7,
PTMA, PTP4A1, PTPA, PTPN1, PTPN11, PTPN18, PTPN21, PTPN23, PTPN4, PTPN6, PTPRA, PTPRB, PTPRE, PTPRG, PTPRZ1, PTRH1, PTRH2, PTTG1, PTTG1IP, PUF60, PUM3, PURB, PUS1, PUS10, PUS3,
PUS7L, PUSL1, PWP1, PWWP3A, PXMP2, PYCR2, PYHIN1, PYM1, PYROXD1, PYROXD2, PYURF, QARS1, QNG1, QPCTL, QTRT2, R3HDM1, R3HDM2, RAB10, RAB11A, RAB11B, RAB11FIP2, RAB14, RAB18, RAB1A, RAB1B,
RAB24, RAB25, RAB26, RAB27A, RAB27B, RAB2A, RAB2B, RAB3D, RAB40C, RAB4B, RAB5A, RAB5B, RAB5C, RAB5IF, RAB7A, RAB7B, RAB8A, RABEP2, RABEPK, RABGAP1, RABGAP1L, RABGEF1, RABGGTA, RABIF, RACGAP1,
RACK1, RAD1, RAD17, RAD18, RAD21, RAD23B, RAD50, RAD51, RAD51AP1, RAD51C, RAD51D, RAD52, RAD9A, RAD9B, RAE1, RAET1E, RAET1G, RAG1, RAI14, RALB, RALGAPB, RALGDS, RALGPS1, RALY, RAMAC,
RANBP17, RANBP2, RANBP3, RANGAP1, RAP1GAP, RAP2A, RAPGEF2, RAPGEF3, RAPGEF5, RAPGEF6, RARA, RARS1, RASA1, RASA2, RASAL2, RASGEF1C, RASGRP3, RASSF3, RASSF7, RB1CC1, RBBP5, RBBP8NL, RBBP9, RBCK1, RBFOX2,
RBIS, RBKS, RBL1, RBL2, RBM12, RBM12B, RBM18, RBM19, RBM22, RBM27, RBM3, RBM34, RBM38, RBM39, RBM42, RBM45, RBM47, RBM7, RBM8A, RBMS1, RBMS3, RBMXL1, RBSN, RC3H1, RC3H2,
RCAN1, RCBTB1, RCC1, RCC2, RCCD1, RCE1, RCHY1, RDH10, RDH13, RECQL, RECQL5, REEP3, REEP5, RELA, RELCH, RELL1, RELL2, RELN, REPIN1, REPS1, RER1, RERE, RESF1, RETREG1, RETREG2,
RETREG3, REV3L, REX1BD, REXO4, REXO5, RFC1, RFC2, RFC5, RFESD, RFFL, RFT1, RFWD3, RFX2, RFX3, RGL1, RGL2, RGMB, RGP1, RGS12, RGS14, RGS19, RGS2, RGS4, RGS5, RGS7,
RGS9, RGS9BP, RHBDD1, RHBDD2, RHBDD3, RHBDF1, RHBDF2, RHOBTB2, RHOC, RHOF, RHOG, RHOJ, RHOQ, RHOT1, RIBC1, RIC3, RIC8A, RIC8B, RIDA, RIGI, RILP, RILPL2, RIMKLB, RIMOC1, RINL,
RINT1, RIOK1, RIOK3, RIOX1, RIT1, RITA1, RLIG1, RMC1, RMDN1, RMND1, RMND5A, RNASE4, RNASE7, RNASEH1, RNASEK, RNASEK-C17orf49, RNASEL, RNASET2, RND3, RNF10, RNF113A, RNF121, RNF123, RNF126, RNF13,
RNF138, RNF144B, RNF145, RNF146, RNF167, RNF168, RNF181, RNF183, RNF185, RNF19A, RNF20, RNF207, RNF216, RNF217, RNF220, RNF222, RNF224, RNF24, RNF25, RNF31, RNF34, RNF38, RNF4, RNF40, RNF43,
RNF6, RNF7, RNFT2, RNGTT, RNMT, RNPC3, RNPEP, RNPEPL1, RNPS1, RO60, ROBO4, ROCK1, ROCK2, ROMO1, RP1L1, RPA1, RPA2, RPA3, RPAIN, RPAP3, RPE, RPF1, RPF2, RPGR, RPGRIP1,
RPH3A, RPIA, RPL10, RPL10A, RPL11, RPL12, RPL15, RPL17, RPL17-C18orf32, RPL18, RPL18A, RPL19, RPL21, RPL22, RPL22L1, RPL23, RPL23A, RPL24, RPL26, RPL26L1, RPL27, RPL27A, RPL28, RPL29, RPL30,
RPL31, RPL32, RPL34, RPL35, RPL35A, RPL36, RPL36A, RPL36A-HNRNPH2, RPL36AL, RPL37, RPL37A, RPL38, RPL39, RPL4, RPL41, RPL6, RPL7, RPL7A, RPL7L1, RPL9, RPLP1, RPLP2, RPN1, RPN2, RPP21,
RPP40, RPRD2, RPS10, RPS10-NUDT3, RPS11, RPS14, RPS15, RPS15A, RPS16, RPS17, RPS18, RPS19, RPS19BP1, RPS2, RPS20, RPS21, RPS25, RPS26, RPS27, RPS27A, RPS27L, RPS29, RPS3, RPS3A, RPS4Y1,
RPS5, RPS6, RPS6KA2, RPS6KA4, RPS7, RPSA, RPUSD3, RRAGC, RRAS, RRM2B, RRN3, RRP12, RRP15, RRP8, RRP9, RRS1, RSAD1, RSBN1, RSF1, RSL1D1, RSL24D1, RSPH14, RSPH3, RSRC1, RSRC2,
RSRP1, RSU1, RTCA, RTEL1, RTEL1-TNFRSF6B, RTF2, RTRAF, RTTN, RUBCN, RUFY3, RUFY4, RUNDC1, RUSF1, RUVBL1, RUVBL2, RWDD2A, RWDD2B, RWDD4, RXFP4, RXRA, RXRB, S100A1, S100A10, S100A11, S100A13,
S100A16, S100A2, S100A8, S100P, S100PBP, SAA1, SAAL1, SACK1A, SACK1E, SACK1H, SACM1L, SAE1, SAFB, SAFB2, SAMD10, SAMD4A, SAMD5, SAMD9, SAMM50, SAMSN1, SANBR, SAP18, SAP30, SAP30BP, SAP30L,
SAR1B, SARM1, SARNP, SART1, SART3, SASS6, SAT1, SATB2, SAV1, SAXO2, SAXO5, SBF2, SBNO1, SBNO2, SCAF8, SCAMP2, SCAMP3, SCAND1, SCAND3, SCARB2, SCEL, SCFD1, SCFD2, SCG3, SCG5,
SCGB2A1, SCIN, SCMH1, SCN2A, SCN8A, SCNM1, SCO1, SCOC, SCP2, SCRN2, SCRN3, SCUBE2, SCYL3, SDAD1, SDCBP2, SDCCAG8, SDE2, SDF2, SDHAF1, SDHAF2, SDHAF3, SDHD, SDR39U1, SDR9C7, SDSL,
SEC11A, SEC14L1, SEC16B, SEC22B, SEC22C, SEC23A, SEC23B, SEC23IP, SEC24A, SEC24C, SEC31A, SEC61A1, SEC61G, SECISBP2, SECTM1, SEL1L, SELENOH, SELENOK, SELENOW, SELL, SEM1, SEMA3A, SEMA3C, SEMA4B, SEMA4C,
SEMA4D, SEMA6A, SENP1, SENP5, SENP7, SEPHS1, SEPSECS, SEPTIN2, SEPTIN8, SEPTIN9, SERBP1, SERGEF, SERINC3, SERINC4, SERINC5, SERP1, SERPINA1, SERPINB1, SERPINB7, SERPINB8, SERPINH1, SERTAD1, SERTAD3, SESN1, SESTD1,
SET, SETD3, SETD4, SETD5, SETD9, SETDB1, SETX, SEZ6L2, SF1, SF3A1, SF3A2, SF3A3, SF3B1, SF3B2, SF3B3, SF3B4, SF3B5, SF3B6, SFI1, SFSWAP, SFT2D1, SFT2D3, SFTPA2, SFXN5, SGK1,
SGK3, SGMS1, SGO2, SGPP2, SGSM2, SGTB, SH2B1, SH2B2, SH2B3, SH2D2A, SH2D3A, SH2D5, SH2D6, SH3BGRL, SH3BGRL3, SH3BP2, SH3BP5L, SH3D19, SH3GL1, SH3KBP1, SH3RF2, SH3TC1, SHANK2, SHARPIN, SHB,
SHC4, SHKBP1, SHLD1, SHMT2, SHOC1, SHPK, SHQ1, SHROOM3, SHTN1, SIAE, SIAH1, SIDT1, SIKE1, SIL1, SIN3A, SINHCAF, SIPA1L3, SIRT1, SIRT4, SIRT6, SIRT7, SKA1, SKA3, SKAP2, SKIC2,
SKIC8, SKIDA1, SKP1, SKP2, SLA, SLAMF7, SLBP, SLC10A1, SLC11A1, SLC11A2, SLC12A6, SLC12A8, SLC12A9, SLC15A4, SLC16A1, SLC16A13, SLC16A14, SLC16A3, SLC16A5, SLC16A6, SLC18B1, SLC19A2, SLC1A1, SLC1A5, SLC20A2,
SLC22A15, SLC22A5, SLC24A1, SLC25A1, SLC25A10, SLC25A11, SLC25A14, SLC25A16, SLC25A20, SLC25A23, SLC25A25, SLC25A26, SLC25A32, SLC25A36, SLC25A37, SLC25A39, SLC25A44, SLC25A45, SLC25A46, SLC25A5, SLC25A51, SLC25A53, SLC26A11, SLC26A6, SLC26A7,
SLC27A5, SLC29A1, SLC29A2, SLC2A1, SLC2A9, SLC30A6, SLC30A9, SLC33A1, SLC33A2, SLC35A1, SLC35A2, SLC35A3, SLC35A5, SLC35B1, SLC35B3, SLC35B4, SLC35C1, SLC35D4, SLC35E1, SLC35F5, SLC35H1, SLC37A2, SLC37A3, SLC38A10, SLC38A11,
SLC38A12, SLC38A6, SLC38A9, SLC39A1, SLC39A11, SLC39A13, SLC39A4, SLC39A6, SLC39A7, SLC39A9, SLC3A2, SLC43A1, SLC43A3, SLC44A1, SLC45A4, SLC48A1, SLC49A4, SLC4A11, SLC4A1AP, SLC4A2, SLC52A2, SLC52A3, SLC60A1, SLC61A1, SLC66A3,
SLC67A1, SLC6A11, SLC6A6, SLC7A11, SLC7A5, SLC7A6, SLC7A6OS, SLC7A7, SLC7A8, SLC9A1, SLC9A9, SLC9B1, SLC9B2, SLCO3A1, SLF1, SLFN12L, SLFN5, SLIRP, SLPI, SLTM, SLU7, SLX4IP, SLX9, SMAD1, SMAD3,
SMAD4, SMAD7, SMAGP, SMAP1, SMAP2, SMARCA4, SMARCAD1, SMARCAL1, SMARCC1, SMARCC2, SMARCD2, SMARCD3, SMC1A, SMC2, SMC4, SMC5, SMC6, SMCO4, SMCR8, SMG1, SMG5, SMG7, SMG8, SMIM12, SMIM14,
SMIM15, SMIM20, SMIM22, SMIM26, SMIM30, SMIM31, SMIM7, SMNDC1, SMPD1, SMPD2, SMU1, SMUG1, SMURF2, SMYD2, SNAP23, SNAP47, SNAPC5, SNCG, SND1, SNF8, SNIP1, SNRNP200, SNRNP27, SNRNP35, SNRNP48,
SNRNP70, SNRPA, SNRPA1, SNRPB, SNRPB2, SNRPC, SNRPD1, SNRPD2, SNRPD3, SNRPE, SNRPG, SNTB2, SNU13, SNUPN, SNW1, SNX1, SNX11, SNX12, SNX14, SNX16, SNX17, SNX27, SNX3, SNX30, SNX33,
SNX4, SNX5, SNX6, SNX8, SNX9, SOAT1, SOCS2, SOCS4, SOCS5, SON, SORBS3, SOS1, SOX6, SP100, SP110, SP140L, SP2, SP3, SPACA5, SPACA6, SPAG1, SPAG17, SPAG5, SPART, SPAST,
SPATA1, SPATA12, SPATA13, SPATA17, SPATA2, SPATA31G1, SPATA33, SPATA4, SPATA6L, SPATA7, SPATS2, SPATS2L, SPC25, SPCS1, SPDL1, SPECC1, SPECC1L, SPEF2, SPG21, SPHK2, SPICE1, SPIN4, SPINK5, SPINT2, SPNS1,
SPOCD1, SPOUT1, SPPL2A, SPPL2B, SPR, SPRED1, SPRED2, SPRING, SPRR1B, SPRR2D, SPRR3, SPRTN, SPRY1, SPRY2, SPTAN1, SPTBN1, SPTLC1, SPTLC2, SPTY2D1, SPX, SQOR, SQSTM1, SRA1, SRBD1, SRC,
SRD5A1, SREBF1, SREK1IP1, SRFBP1, SRGAP3, SRI, SRM, SRP19, SRP54, SRP9, SRPK2, SRPRA, SRPX2, SRSF1, SRSF10, SRSF11, SRSF2, SRSF3, SRSF4, SRSF5, SRSF7, SRSF8, SS18, SSBP1, SSBP3,
SSH2, SSH3, SSR1, SSR2, SSR3, SSR4, SSTR5, SSUH2, ST13, ST14, ST20, ST3GAL1, ST3GAL4, ST3GAL5, ST6GAL1, ST6GALNAC1, ST6GALNAC6, ST7, ST7L, STAG2, STAM2, STAMBP, STAMBPL1, STARD13, STARD3NL,
STAT1, STAT4, STAT6, STATH, STAU1, STEAP4, STEEP1, STIL, STIM1, STIM2, STING1, STIP1, STK10, STK11IP, STK32B, STK35, STK36, STK38, STK38L, STK4, STK40, STMN3, STMP1, STN1, STOML2,
STON2, STOX1, STPG1, STPG2, STRA6, STRADA, STRIP1, STRN, STRN3, STT3A, STX16, STX16-NPEPL1, STX18, STX19, STX1A, STX3, STX4, STXBP1, STXBP2, STXBP5, STYK1, STYXL1, SUB1, SUCLG1, SUCLG2,
SUDS3, SUGP1, SUGT1, SULF2, SULT1C2, SUMO1, SUPT16H, SUPT3H, SUPT4H1, SUPT5H, SUPT6H, SUPT7L, SURF6, SUSD1, SVBP, SVIP, SVOP, SWAP70, SWI5, SYAP1, SYBU, SYCE3, SYDE1, SYF2, SYK,
SYMPK, SYN2, SYNCRIP, SYNE2, SYNGAP1, SYNGR4, SYNJ1, SYNJ2BP, SYNJ2BP-COX16, SYNRG, SYS1, SYS1-DBNDD2, SYT1, SYT11, SYT12, SYT5, SYT8, SYTL1, SYTL3, SYVN1, SZRD1, SZT2, TAB3, TACC3, TACO1,
TADA1, TADA3, TAF1, TAF10, TAF11, TAF12, TAF15, TAF1A, TAF1B, TAF1C, TAF1D, TAF2, TAF3, TAF4, TAF5, TAF6L, TAF7, TAF9, TAFA2, TAGLN2, TANC1, TANGO2, TANK, TAOK3, TAPT1,
TARDBP, TARS2, TASOR2, TATDN1, TATDN2, TATDN3, TBC1D10A, TBC1D10B, TBC1D14, TBC1D17, TBC1D19, TBC1D22A, TBC1D23, TBC1D25, TBC1D31, TBC1D4, TBC1D5, TBC1D8, TBC1D8B, TBC1D9, TBCB, TBCD, TBCE, TBCEL, TBCK,
TBKBP1, TBL1X, TBL1XR1, TBL3, TBP, TBPL1, TBX1, TBX18, TBX3, TCEA2, TCEANC, TCEANC2, TCERG1, TCF12, TCF3, TCF4, TCF7, TCIRG1, TCN1, TCOF1, TCP1, TCP11, TCP11L2, TCTN1, TDG,
TDP1, TDP2, TDRD3, TDRKH, TEAD1, TEAD2, TEAD4, TEDC1, TEDC2, TEFM, TELO2, TENT2, TENT4A, TEP1, TEPSIN, TERF1, TEX10, TEX14, TEX264, TFAP2A, TFAP2C, TFB1M, TFB2M, TFEB, TFEC,
TFG, TFIP11, TFPI, TFPI2, TFPT, TFR2, TG, TGDS, TGFBI, TGFBR2, TGIF1, THADA, THAP1, THAP10, THAP11, THAP12, THAP2, THAP5, THAP6, THAP9, THBD, THBS4, THEM4, THEM6, THG1L,
THOC1, THOC5, THOC7, THRAP3, THRB, THSD7B, THTPA, THUMPD3, TIAL1, TIAM1, TICAM1, TICAM2, TIGAR, TIGD1, TIGD4, TIMELESS, TIMM10, TIMM10B, TIMM17A, TIMM21, TIMM23, TIMM23B, TIMM29, TIMM8A, TIMM8B,
TIMM9, TIMMDC1, TINAGL1, TINF2, TIPARP, TIPE1, TIPIN, TIPRL, TJP2, TJP3, TK2, TKFC, TLCD1, TLCD2, TLCD3B, TLCD5, TLE1, TLL1, TLL2, TLN1, TLR1, TLR4, TLR5, TLR6, TM2D1,
TM2D2, TM2D3, TM4SF1, TM7SF2, TM7SF3, TM9SF1, TM9SF2, TM9SF3, TM9SF4, TMA7, TMBIM1, TMBIM4, TMBIM6, TMC1, TMC4, TMC6, TMCC2, TMCO1, TMCO4, TMED1, TMED2, TMED3, TMED4, TMED5, TMED7,
TMED9, TMEM101, TMEM105, TMEM106A, TMEM106C, TMEM11, TMEM115, TMEM120B, TMEM123, TMEM126A, TMEM127, TMEM128, TMEM129, TMEM138, TMEM143, TMEM144, TMEM14C, TMEM154, TMEM156, TMEM161A, TMEM161B, TMEM167A, TMEM170A, TMEM175, TMEM179B,
TMEM18, TMEM181, TMEM184A, TMEM184B, TMEM184C, TMEM186, TMEM192, TMEM198, TMEM203, TMEM205, TMEM208, TMEM209, TMEM216, TMEM218, TMEM219, TMEM222, TMEM223, TMEM230, TMEM232, TMEM234, TMEM243, TMEM245, TMEM248, TMEM253, TMEM254,
TMEM258, TMEM259, TMEM260, TMEM33, TMEM35B, TMEM38A, TMEM39A, TMEM40, TMEM41B, TMEM44, TMEM50A, TMEM59, TMEM60, TMEM62, TMEM68, TMEM70, TMEM71, TMEM79, TMEM80, TMEM82, TMEM87A, TMEM87B, TMEM95, TMEM9B, TMF1,
TMOD3, TMPO, TMPRSS11F, TMPRSS2, TMPRSS4, TMPRSS7, TMTC3, TMTC4, TMUB1, TMUB2, TMX1, TMX2, TMX3, TMX4, TNC, TNFAIP1, TNFAIP8, TNFRSF10A, TNFRSF10B, TNFRSF10D, TNFRSF11B, TNFSF13, TNIP1, TNIP3, TNPO1,
TNPO3, TNRC18, TNRC6B, TNS2, TNS3, TNS4, TOE1, TOGARAM1, TOM1L2, TOMM20, TOMM22, TOMM34, TOMM40L, TOMM5, TOMM6, TOMM7, TOP1, TOP1MT, TOP3A, TOP3B, TOPBP1, TOPORS, TOR1A, TOR1AIP1, TOR1B,
TOR3A, TOR4A, TOX4, TP53, TP53BP1, TP53RK, TP53TG5, TPBG, TPD52, TPD52L2, TPGS1, TPK1, TPM3, TPM4, TPP2, TPR, TPRG1, TPRG1L, TPRKB, TPRN, TPT1, TPX2, TRA2B, TRABD2A, TRADD,
TRAF2, TRAF3IP2, TRAF4, TRAF6, TRAF7, TRAFD1, TRAIP, TRAJ61, TRAK1, TRAPPC11, TRAPPC12, TRAPPC13, TRAPPC14, TRAPPC2, TRAPPC2B, TRAPPC3, TRAPPC4, TRAPPC6A, TRAPPC8, TRAV8-2, TRAV8-6, TRAV9-2, TRBV13, TRDMT1, TREM1,
TREX1, TRIAP1, TRIB1, TRIB2, TRIB3, TRIM11, TRIM14, TRIM15, TRIM16, TRIM16L, TRIM2, TRIM22, TRIM23, TRIM24, TRIM26, TRIM27, TRIM28, TRIM29, TRIM31, TRIM33, TRIM34, TRIM35, TRIM38, TRIM4, TRIM41,
TRIM46, TRIM47, TRIM5, TRIM59, TRIM69, TRIML2, TRIP10, TRIP12, TRIP4, TRIQK, TRMO, TRMT1, TRMT10B, TRMT10C, TRMT11, TRMT112, TRMT13, TRMT44, TRMT5, TRMT6, TRMT61A, TRMT61B, TRMT9B, TRNAU1AP, TRNT1,
TROAP, TRPC4AP, TRPT1, TRPV3, TRUB1, TRUB2, TSC1, TSC22D1, TSC22D4, TSEN54, TSG101, TSHZ1, TSKU, TSLIG3C, TSN, TSNAX, TSNAX-DISC1, TSPAN1, TSPAN10, TSPAN13, TSPAN31, TSPAN4, TSPAN8, TSPYL4, TSSC4,
TSSK6, TSTD1, TSTD2, TSTD3P, TTBK2, TTC1, TTC13, TTC14, TTC16, TTC17, TTC22, TTC23, TTC23L, TTC27, TTC28, TTC3, TTC31, TTC39B, TTC7B, TTC9C, TTF1, TTF2, TTI2, TTK, TTLL1,
TTLL13, TTLL3, TTLL9, TUBA1B, TUBA1C, TUBA4A, TUBA8, TUBB, TUBB2B, TUBB3, TUBB6, TUBG1, TUBGCP3, TUBGCP4, TUBGCP5, TUBGCP6, TUFM, TUFT1, TULP2, TULP4, TUSC2, TUT1, TUT7, TVP23B, TXK,
TXN, TXN2, TXNDC12, TXNDC15, TXNDC17, TXNIP, TXNL4A, TXNL4B, TXNRD1, TXNRD2, TYSND1, TYW1, TYW1B, TYW2, TYW3, TZMP1, U2AF1L4, U2AF2, UACA, UBA1, UBA5, UBA52, UBAP1, UBAP2, UBAP2L,
UBB, UBC, UBE2B, UBE2D3, UBE2E1, UBE2F, UBE2F-SCLY, UBE2L3, UBE2M, UBE2N, UBE2Q1, UBE2S, UBE2V1, UBE3B, UBE4A, UBFD1, UBIAD1, UBL5, UBL7, UBLCP1, UBN1, UBN2, UBOX5, UBP1, UBQLN1,
UBR1, UBR2, UBR5, UBR7, UBTF, UBXN1, UBXN11, UBXN2B, UBXN4, UBXN8, UCHL3, UCHL5, UCK2, UCKL1, UEVLD, UFC1, UFD1, UFL1, UFM1, UGGT1, UGP2, UGT2B7, UHMK1, UHRF2, UIMC1,
ULK4, UMAD1, UNC45A, UNC50, UNC5D, UPF2, UPK2, UPP1, UPP2, UQCC1, UQCC2, UQCC3, UQCC4, UQCC5, UQCC6, UQCR10, UQCRC2, UQCRH, UQCRQ, URB1, URM1, UROS, USB1, USE1, USF1,
USF3, USO1, USP10, USP16, USP24, USP27X, USP3, USP30, USP32, USP33, USP34, USP36, USP39, USP4, USP40, USP43, USP47, USP48, USP53, USP54, USP6NL, USP8, USPL1, UST, UTP11,
UTP18, UTP23, UTP25, UTP3, UTP6, UTRN, UVRAG, UVSSA, UXT, VAC14, VAMP1, VAMP7, VAMP8, VAPA, VARS1, VARS2, VASP, VCF1, VCP, VCPIP1, VEZF1, VGF, VGLL1, VGLL4, VHL,
VILL, VIM, VIPAS39, VKORC1, VMA12, VMA22, VMP1, VNN3P, VOPP1, VPS11, VPS13B, VPS16, VPS18, VPS25, VPS26A, VPS26C, VPS29, VPS33A, VPS33B, VPS36, VPS37B, VPS39, VPS41, VPS4B, VPS50,
VPS51, VPS52, VPS53, VPS72, VPS8, VPS9D1, VRK3, VRTN, VTA1, VTCN1, VTI1A, VWA5A, VWA5B2, VWA7, VWA8, WAC, WASF1, WASF2, WASHC4, WBP1L, WBP2, WDFY2, WDHD1, WDPCP, WDR1,
WDR11, WDR12, WDR17, WDR24, WDR27, WDR3, WDR36, WDR37, WDR38, WDR43, WDR44, WDR45, WDR45B, WDR46, WDR5, WDR53, WDR55, WDR59, WDR5B, WDR62, WDR70, WDR73, WDR75, WDR76, WDR81,
WDR82, WDR83, WDR83OS, WDR87, WDR90, WDR93, WDSUB1, WEE1, WFDC3, WHR1, WIPF2, WNK1, WNK4, WNT10A, WNT5A, WRAP53, WRAP73, WWC1, WWC2, WWOX, WWP2, WWTR1, XDH, XKR9, XPC,
XPNPEP1, XPNPEP3, XPO6, XPO7, XPOT, XRCC2, XRCC3, XRCC4, XRCC5, XXYLT1, YAE1, YARS1, YBEY, YBX3, YDJC, YIF1A, YIPF1, YIPF2, YIPF3, YIPF4, YIPF5, YIPF7, YJU2, YJU2B, YKT6,
YME1L1, YPEL5, YRDC, YTHDF1, YTHDF2, YTHDF3, YWHAB, YWHAE, YWHAH, YWHAZ, ZAR1L, ZBED11, ZBED5, ZBED8L, ZBP1, ZBTB10, ZBTB14, ZBTB17, ZBTB2, ZBTB20, ZBTB24, ZBTB3, ZBTB35, ZBTB38, ZBTB4,
ZBTB41, ZBTB44, ZBTB45, ZBTB47, ZBTB5, ZBTB6, ZBTB7B, ZBTB9, ZC2HC1C, ZC3H10, ZC3H12A, ZC3H12C, ZC3H15, ZC3H4, ZC3H7A, ZC3HAV1, ZC3HC1, ZCCHC2, ZCCHC7, ZCCHC8, ZCWPW1, ZCWPW2, ZDHHC12, ZDHHC13, ZDHHC14,
ZDHHC16, ZDHHC21, ZDHHC24, ZDHHC3, ZDHHC5, ZDHHC6, ZFAND1, ZFAND3, ZFAND4, ZFAND5, ZFAND6, ZFC3H1, ZFHX2, ZFP14, ZFP28, ZFP36, ZFP36L1, ZFP37, ZFP57, ZFP62, ZFP64, ZFP69, ZFP91, ZFP91-CNTF, ZFPL1,
ZFR, ZFYVE1, ZFYVE16, ZFYVE19, ZFYVE26, ZFYVE27, ZFYVE28, ZGPAT, ZGRF1, ZIC2, ZKSCAN1, ZKSCAN2, ZKSCAN3, ZKSCAN4, ZKSCAN5, ZKSCAN7, ZKSCAN8, ZMAT2, ZMAT3, ZMAT5, ZMPSTE24, ZMYND12, ZMYND8, ZNF100, ZNF101,
ZNF106, ZNF112, ZNF114, ZNF117, ZNF121, ZNF132, ZNF133, ZNF136, ZNF14, ZNF140, ZNF141, ZNF142, ZNF143, ZNF146, ZNF148, ZNF155, ZNF16, ZNF160, ZNF165, ZNF169, ZNF17, ZNF174, ZNF18, ZNF180, ZNF181,
ZNF182, ZNF184, ZNF189, ZNF19, ZNF195, ZNF197, ZNF2, ZNF200, ZNF202, ZNF205, ZNF207, ZNF211, ZNF213, ZNF214, ZNF215, ZNF217, ZNF219, ZNF221, ZNF222, ZNF223, ZNF224, ZNF225, ZNF226, ZNF227, ZNF229,
ZNF230, ZNF234, ZNF235, ZNF236, ZNF239, ZNF24, ZNF25, ZNF250, ZNF251, ZNF254, ZNF256, ZNF26, ZNF263, ZNF264, ZNF266, ZNF267, ZNF268, ZNF274, ZNF276, ZNF277, ZNF28, ZNF280C, ZNF280D, ZNF281, ZNF283,
ZNF284, ZNF285, ZNF3, ZNF300, ZNF302, ZNF304, ZNF317, ZNF318, ZNF319, ZNF32, ZNF320, ZNF321P, ZNF324, ZNF326, ZNF331, ZNF335, ZNF33A, ZNF33B, ZNF35, ZNF350, ZNF354A, ZNF354B, ZNF354C, ZNF365, ZNF367,
ZNF384, ZNF394, ZNF398, ZNF407, ZNF408, ZNF410, ZNF416, ZNF419, ZNF420, ZNF425, ZNF429, ZNF43, ZNF430, ZNF431, ZNF432, ZNF440, ZNF444, ZNF446, ZNF449, ZNF45, ZNF451, ZNF460, ZNF461, ZNF468, ZNF473,
ZNF474, ZNF480, ZNF484, ZNF485, ZNF486, ZNF490, ZNF500, ZNF502, ZNF503, ZNF506, ZNF510, ZNF512, ZNF513, ZNF514, ZNF518A, ZNF524, ZNF525, ZNF528, ZNF529, ZNF546, ZNF547, ZNF548, ZNF549, ZNF551, ZNF552,
ZNF557, ZNF564, ZNF565, ZNF566, ZNF569, ZNF570, ZNF572, ZNF575, ZNF578, ZNF579, ZNF580, ZNF581, ZNF582, ZNF584, ZNF585A, ZNF585B, ZNF586, ZNF587, ZNF587B, ZNF597, ZNF598, ZNF599, ZNF600, ZNF605, ZNF608,
ZNF609, ZNF610, ZNF611, ZNF613, ZNF614, ZNF616, ZNF619, ZNF620, ZNF621, ZNF622, ZNF626, ZNF627, ZNF629, ZNF646, ZNF654, ZNF668, ZNF669, ZNF670, ZNF670-ZNF695, ZNF672, ZNF674, ZNF681, ZNF684, ZNF687, ZNF688,
ZNF691, ZNF697, ZNF7, ZNF701, ZNF704, ZNF706, ZNF708, ZNF709, ZNF710, ZNF721, ZNF726, ZNF736, ZNF737, ZNF74, ZNF747, ZNF75D, ZNF761, ZNF764, ZNF765, ZNF766, ZNF773, ZNF774, ZNF775, ZNF776, ZNF785,
ZNF786, ZNF787, ZNF79, ZNF790, ZNF791, ZNF792, ZNF799, ZNF800, ZNF805, ZNF808, ZNF813, ZNF816, ZNF821, ZNF823, ZNF83, ZNF830, ZNF837, ZNF839, ZNF84, ZNF841, ZNF845, ZNF846, ZNF85, ZNF860, ZNF875,
ZNF878, ZNF880, ZNF888, ZNF91, ZNF92, ZNFX1, ZNHIT1, ZNHIT2, ZRANB2, ZRANB3, ZSCAN12, ZSCAN16, ZSCAN21, ZSCAN22, ZSCAN25, ZSCAN29, ZSCAN31, ZSCAN32, ZSCAN9, ZSWIM1, ZSWIM3, ZSWIM4, ZUP1, ZW10, ZWILCH,
ZWINT, ZZEF1
